LINC02230
Homo sapiens, Enrichr library lncHUB lncRNA Co-Expression

Set type: genes whose expression correlates most with the named gene across public RNA-seq samples
Resource: https://amp.pharm.mssm.edu/lnchub/

Genes (100):
OR4D5, UBQLNL, OR6Y1, OR4C12, UBXN11, RHPN2, SYCE1L, RHCE, POLR2J, HOXB5, TFPT, ZNF205, DALRD3, LINC03043, TMA7, POLR2I, TREX1, EMX2, ORMDL2, SLC25A35, ZNF213, KRTCAP2, ADAM30, GALP, IFITM3,
RPS26, ANKRD13C-DT, C16orf78, KLRF1, NFILZ, OR2T27, OR12D3, RHEX, FAM133A, CCDC106, CCT8L2, OR51Q1, RPL28, CHRNE, PPIAL4H, UBE2D2, SPRY3, STX18, ZNF837, TRPT1, ZNF653, TSACC, MRPS21, OR4C5, C19orf53,
NPIPA5, PCP2, OR4D11, SLC36A3, ASCL5, LRRC72, IDUA, OR8K1, TRAPPC5, FIZ1, DYNLT1, OR2M7, LENG1, ZNRF4, MSX1, ZNF787, DPM3, IFITM2, DNAJC4, OR8B12, NDUFA3, IFI6, NUDT17, OR52B2, CIMIP2A,
OR10G3, OR1A2, PSENEN, SUN5, ZCCHC13, CCDC24, IFITM1, OR4D9, LIN37, RPL41, YJU2B, OR5C1, CATSPER4, P2RY11, ZNF692, MTRNR2L8, ELOF1, STX19, CAPNS1, MGAT4D, OR1N2, ZNF579, MYH7B, GSC, ZNF580
